GO term: phosphatidylcholine floppase activity
Species: Rattus norvegicus
Database: Gene Ontology annotations
Description: Catalysis of the movement of phosphatidylcholine from the cytosolic to the exoplasmic leaflet of a membrane, using energy from the hydrolysis of ATP.
Identifier: GO:0090554
Synonyms: phosphatidylcholine floppase activity (cytosolic to exoplasmic leaflet)
Parent terms: is a phosphatidylcholine intramembrane carrier activity; is a floppase activity
Aspect: molecular function
Evidence codes: IBA biological aspect of ancestor; IEA electronic annotation; ISO sequence orthology; ISS sequence or structural similarity

Genes annotated directly (9):
- Atp8b1 (ATPase phospholipid transporting 8B1): enables, ISS; IEA; ISO
- Atp8b2 (ATPase phospholipid transporting 8B2): enables, ISO
- Abcg1 (ATP binding cassette subfamily G member 1): enables, ISO
- Atp10a (ATPase phospholipid transporting 10A (putative)): enables, IEA; ISO
- Abcb1b (ATP-binding cassette, sub-family B member 1B): enables, ISS; IBA; IEA
- Abca1 (ATP binding cassette subfamily A member 1): enables, IBA; IEA; ISO
- Abcb1a (ATP binding cassette subfamily B member 1A): enables, ISO
- Abcb4 (ATP binding cassette subfamily B member 4): enables, ISS; IBA; ISO
- Abca7 (ATP binding cassette subfamily A member 7): enables, IBA; ISO
